Organism: Saccharomyces cerevisiae S288C
Source: Gene Ontology annotations
Aspect: biological process
Evidence codes: IBA biological aspect of ancestor; IDA direct assay; IMP mutant phenotype; IPI physical interaction; NAS non-traceable author statement

Genes annotated directly (8):
- CDC34 (SCF E2 ubiquitin-protein ligase catalytic subunit CDC34): involved in, NAS PMID:21502136
- CDC53 (cullin CDC53): involved in, NAS PMID:21502136
- FZO1 (mitofusin): involved in, IMP PMID:12808034; IPI with UGO1, MGM1 PMID:12808034; IMP PMID:9786948; IBA
- HRT1 (SCF ubiquitin ligase complex subunit HRT1): involved in, NAS PMID:21502136
- MDM30 (SCF ubiquitin ligase complex subunit MDM30): involved in, IMP PMID:12808031; IMP PMID:16790496; NAS PMID:21502136
- MGM1 (dynamin-related GTPase MGM1): involved in, IDA PMID:12566426; IMP PMID:12808034; IMP PMID:17055438; IBA
- SKP1 (SCF ubiquitin ligase subunit SKP1): involved in, NAS PMID:21502136
- UGO1 (mitofusin complex protein UGO1): involved in, IMP PMID:11257114; IMP PMID:12808034

Complexes and other annotated entities (1):
- SCF-Mdm30 ubiquitin ligase complex: involved in, NAS PMID:21502136

GO term: mitochondrial fusion
Merging of two or more mitochondria within a cell to form a single compartment.
Identifier: GO:0008053
Synonyms: mitochondrion fusion
Parent terms: is a mitochondrion organization; is a organelle fusion
Child terms with annotated genes: mitochondrial outer membrane fusion (3); mitochondrial inner membrane fusion (3)
